# Atrophic

Organism: Homo sapiens
Source: DisGeNET, curated associations
Class: Pathologic Function

Associated genes (10):
- AHR (aryl hydrocarbon receptor): score 0.30; CTD; 2 papers
- CLU (clusterin): score 0.30; CTD; 1 papers
- CYP1A2 (cytochrome P450 family 1 subfamily A member 2): score 0.30; CTD; 1 papers
- IL1RN (interleukin 1 receptor antagonist): score 0.30; CTD; 1 papers
- MAPK3 (mitogen-activated protein kinase 3): score 0.30; CTD; 1 papers
- RPS6KB1 (ribosomal protein S6 kinase B1): score 0.30; CTD; 1 papers
- SLC1A1 (solute carrier family 1 member 1): score 0.30; CTD; 1 papers
- STAT3 (signal transducer and activator of transcription 3): score 0.30; CTD; 1 papers
- CLN6 (CLN6 transmembrane ER protein): score 0.30; CTD; 1 papers
- TRIM63 (tripartite motif containing 63): score 0.30; CTD; 1 papers

UMLS: C0333641
